Gene set: KCNA6 IDG ionchannel ARCHS4 coexpression
Species: Homo sapiens
Database: Enrichr library ARCHS4 IDG Coexp
Set type: genes whose expression correlates most with the named gene across public RNA-seq samples
Resource: http://amp.pharm.mssm.edu/archs4

Genes (299):
CUBNP3, SPATA31D5P, TNP1, RP11-432M8.5, TRIM17, GOLGA8UP, SPATA31C2, SPAM1, GOLGA8G, TBC1D3G, ACTL7A, MROH7, RP11-727F15.14, FAN1, AKAP4, OXCT2, PRM2, TEX26, RP11-848G14.5, TNC, HOMER2P1, GTF2IP12, DUSP21, C4orf51, TRIM42,
HSFY1, GOLGA8O, AXDND1, TSSK6, FAM209A, RP11-457D20.2, H1-9P, TSSK1B, UBE2U, AKNAD1, MC5R, LPIN1, GARIN5B, C1orf94, SYT2, RNASEH1P2, RNF133, CALR3, OR13E1P, TBATA, GTF2IP20, RP11-384K6.6, RSU1P1, PRSS58, SOX30,
SPMAP2, FBXL13, SPATA31F1, GABRG1, TP53TG5, LRRC37A9P, LRRC37A12P, RNF148, GOLGA6A, GXYLT1P4, UBQLNL, RP11-508N22.9, U51561.1, SPATA31A5, AC004987.9, SIRPD, CCDC187, SAXO1, OR2H1, SSMEM1, SPEM2, CABYR, TMCO2, TMEM31, TCP10L,
PSG10P, FAM197Y9, TSSK2, CST13P, LRRC37A11P, CCDC116, ISG20L2, MS4A14, GPR20, RPS6P21, C10orf62, PRM1, STPG3, SPACA4, C3orf22, GARIN6, CRISP2, SPPL2C, LELP1, CAPZA3, GTF2IP13, TNP2, CDIPTOSP, RNASE11, AKAP3,
C16orf82, AC005077.14, POLR1HASP, UBXN8, RP5-860F19.8, ALMS1, RP11-104H15.12, OSBPL2, TEX56P, DCDC2C, FAM187A, SLC35G6, FAM90A1, C20orf173, SPATA31F2P, LL0XNC01-16G2.1, ZSCAN20, RP11-124L9.2, RP11-632K20.6, AC027612.4, AC130709.1, RP1-97D16.1, OR11H7, FAM181A, TBC1D29P,
AGAP13P, RTP5, OR11K1P, CTAGE1, TAC4, SPATA32, ACSBG2, SPATA31A6, CFAP47, TMCO5B, UBQLN3, RP11-823P9.3, USP6, CBX8, ACTG1P17, CYP11B1, TMEM191C, KRT8P15, HMGB4, COX8C, NSUN4, CTD-2008P7.6, FOXI2, LILRP1, SPATA31A3,
TPD52L3, TBC1D3F, CPAP, FAM90A11, DNAAF3, PRR30, TBC1D3P5, LRRC74A, RASGEF1A, C2orf78, SPATA31A1, FABP5P2, TCP11X1, OR7E156P, FNDC8, TPPP2, GTF2H2, SPEM1, CHI3L2, RAD21L1, RP11-798K23.3, HCN4, DGKA, MROH2B, RFPL3S,
RP13-254B10.1, ECM2, SLC39A12, NOC2LP2, NPIPB6, SPATA12, DRICH1, RPL17P43, RP11-12A20.6, SPANXN4, C21orf140, GOLGA6C, HSFY1P1, GARIN2, RP11-403F21.4, RP11-1379J22.7, LINC02881, CCNT1, RPL23AP7, RPL21P38, TBC1D26, OR7E101P, KIF2B, ANTXRL, SPATA3,
GPR18, LRRC37A17P, KRT16P2, TRMT5, ODAD2, TEX38, CETN4P, POTED, TTLL8, VWA5B1, CFAP99, LRRC37A6P, CCDC188, NPIPB7, RP11-98J23.1, MTCO3P43, ACTL7B, NPIPB9, RP11-91K8.4, MCHR1, NPIPB4, RP11-229P13.27, C20orf141, RGPD3, ADAMTS17,
RP5-905H7.10, PRM3, CABS1, RP11-402G3.5, RFX4, SPATA31D3, PRSS37, RP11-244K5.6, EIF4BP8, RP11-726G1.1, TEX55, SPATA31C1, TXNDC2, ZSCAN31, FAM187B, ETNK2, DNAI4, BPIFA3, NUP98, RNF151, SPMIP3, RP11-526D8.7, RSPH10B2, SEPTIN4, RP11-474L23.3,
RP11-718B12.1, WDR49, LRRC37A16P, RP11-266L9.3, RP4-816N1.8, SPATA31D1, C11orf42, RP11-566K19.5, FBXO24, CFAP144P1, RGS22, TBC1D28, RP11-527L4.9, FSCB, HOMER2P2, CCDC63, UGT1A5, NEFHP1, PPP1R2C, FAM90A12, FAM209B, SSUH2, EVX2, CCDC54, TRIM36,
ST6GALNAC2, GTSF1L, GOLGA6D, SDCBPP1, RP11-1023L17.2, ARRDC5, KLHL25, GARIN3, CTB-134H23.2, FBXO39, LRRC37A3, SMCP, SPATA31D4, OTOG, TEX44, HSFY2, MARCHF3, AC018892.9, RP11-353N4.5, CTD-2006C1.13, MORC1, FAAP20, DNAJC4, CTA-246H3.8
